cardiac jelly development
Macaca mulatta, Gene Ontology annotations

The process whose specific outcome is the progression of cardiac jelly over time, from its formation to the mature structure. The cardiac jelly is an acellular gelatinous matrix secreted by the myocardium and plays a central role in the septation of the heart.

Identifier: GO:1905072
Synonyms: heart cardiac jelly development
Parent terms: is a tissue development; is a animal gross anatomical part developmental process; part of heart development
Aspect: biological process
Evidence codes: IEA electronic annotation

Genes annotated directly (3):
- TBX3 (T-box transcription factor 3): involved in, IEA
- TBX2 (T-box transcription factor 2): involved in, IEA
- BMP2 (bone morphogenetic protein 2): involved in, IEA
